Organism: Homo sapiens
Source: MSigDB 2026.2.Hs, GO biological process

Members (29):
CCL21, GAS6, SLAMF8, TRPM4, TNFSF18, SPI1, ICAM2, CCL5, CXCR1, C1QBP, TRPM2, PIK3CG, CD209, CCR6, EPS8, CXCR4, LGALS9, IL12A, CCR1, CALR, GPR183, ALOX5, CCR2, CXCR2, CCL19,
ASB2, HMGB1, CCR7, CCR5

Set: GOBP_DENDRITIC_CELL_MIGRATION
dendritic cell migration
Exact source: GO:0036336
